GO term: negative regulation of receptor internalization
Species: Xenopus laevis
Database: Gene Ontology annotations
Description: Any process that stops, prevents, or reduces the frequency, rate or extent of receptor internalization.
Identifier: GO:0002091
Synonyms: down regulation of receptor internalization; down-regulation of receptor internalization; downregulation of receptor internalization
Parent terms: is a regulation of receptor internalization; is a negative regulation of receptor-mediated endocytosis
Regulates: negatively regulates receptor internalization
Aspect: biological process
Evidence codes: IEA electronic annotation

Genes annotated directly: acts upstream of or within, IEA (4):
- ankrd13a.L (ankyrin repeat domain 13A L homeolog)
- ankrd13a.S (ankyrin repeat domain 13A S homeolog)
- ankrd13b.L (ankyrin repeat domain 13B L homeolog)
- ankrd13b.S (ankyrin repeat domain 13B S homeolog)
